Organism: Saccharomyces cerevisiae S288C
Source: Saccharomyces Genome Database phenotype annotations (part 3 of 11)

Genes whose perturbation gives this phenotype, continued:
- VMA21: null, homozygous diploid, systematic mutation set, low iron level in media PMID:14594803; null, systematic mutation set, lignocellulosic wheat straw hydrolysate (WSH) PMID:25287021
- YNL140C: overexpression, systematic mutation set PMID:16455487
- SDO1: null, systematic mutation set, anaerobic conditions (YPD plus ergosterol and Tween-80 in th, heterozygous null mutants were sporulated, dissected, and incubated anaerobically to test growth of  PMID:16630279; conditional, large-scale survey, permissive temperature (25°C), slow growth at all temperatures PMID:18439903
- APE2: overexpression, systematic mutation set PMID:16455487; null, systematic mutation set, nitrogen limitation, gene critical for growth in nitrogen-limited medium PMID:40205732
- MRH4: null, classical genetics, permissive temperature (30°C) PMID:10077188
- RLM1: null, systematic mutation set, nitrogen limitation, gene critical for growth in nitrogen-limited medium PMID:40205732
- SEC27: conditional, classical genetics PMID:22761830
- YPR123C: null, systematic mutation set, nitrogen limitation, gene critical for growth in nitrogen-limited medium PMID:40205732
- PRX1 (thioredoxin peroxidase PRX1): null, classical genetics PMID:33036195
- UBP5 (putative ubiquitin-specific protease UBP5): overexpression, systematic mutation set PMID:16455487; overexpression, systematic mutation set, class 3 gene, negatively impacts growth for strains with 16 chromosomes but not those containing two PMID:39043187; null, systematic mutation set, nitrogen limitation, gene critical for growth in nitrogen-limited medium PMID:40205732
- YGR050C: null, systematic mutation set, nitrogen limitation, gene critical for growth in nitrogen-limited medium PMID:40205732; null, systematic mutation set, sulfur limitation, gene critical for growth in sulfur-limited medium PMID:40205732
- NOP1: overexpression, systematic mutation set, class 3 gene, negatively impacts growth for strains with 16 chromosomes but not those containing two PMID:39043187
- DIA2: null, classical genetics PMID:16421250; overexpression, classical genetics, mild defect; growth defect severe in the presence of 0.005% methylmethanesulfonate PMID:19858292; null, classical genetics PMID:22844255
- GCR2: reduction of function, classical genetics PMID:10606743
- IRC10: overexpression, systematic mutation set PMID:16455487
- CSE4: overexpression, systematic mutation set PMID:16455487
- RPL36B: null, systematic mutation set, lignocellulosic wheat straw hydrolysate (WSH) PMID:25287021
- YMR090W (uncharacterized protein): null, systematic mutation set, sulfur limitation, gene critical for growth in sulfur-limited medium PMID:40205732
- MKS1: overexpression, systematic mutation set PMID:16455487; null, systematic mutation set, lignocellulosic wheat straw hydrolysate (WSH) PMID:25287021
- FUR4: overexpression, systematic mutation set PMID:16455487
- ERD1: null, systematic mutation set, nitrogen limitation, gene critical for growth in nitrogen-limited medium PMID:40205732
- BUD16: null, systematic mutation set, lignocellulosic wheat straw hydrolysate (WSH) PMID:25287021
- ADA2: null, systematic mutation set, lignocellulosic wheat straw hydrolysate (WSH) PMID:25287021
- NTA1: null, systematic mutation set, sulfur limitation, gene critical for growth in sulfur-limited medium PMID:40205732
- YIL089W: overexpression, systematic mutation set PMID:16455487
- HUA1: null, systematic mutation set, nitrogen limitation, gene critical for growth in nitrogen-limited medium PMID:40205732
- COX11: null, systematic mutation set, nitrogen limitation, gene critical for growth in nitrogen-limited medium PMID:40205732
- YAP1: overexpression, systematic mutation set PMID:16455487; null, systematic mutation set, nitrogen limitation, gene critical for growth in nitrogen-limited medium PMID:40205732; null, systematic mutation set, sulfur limitation, gene critical for growth in sulfur-limited medium PMID:40205732
- YOR318C: null, systematic mutation set, nitrogen limitation, gene critical for growth in nitrogen-limited medium PMID:40205732
- NRD1: conditional, classical genetics, semi-permissive temperature (28°C) PMID:22431520
- ERG25 (methylsterol monooxygenase): repressible, classical genetics PMID:26956608
- RPL24B: overexpression, systematic mutation set PMID:16455487
- PAN6: null, systematic mutation set, lignocellulosic wheat straw hydrolysate (WSH) PMID:25287021
- EAF1: null, classical genetics PMID:18212047; null, classical genetics, growth defect is partially suppressed by deletion of BCY1 PMID:33253187
- YMR206W: null, systematic mutation set, nitrogen limitation, gene critical for growth in nitrogen-limited medium PMID:40205732; null, systematic mutation set, sulfur limitation, gene critical for growth in sulfur-limited medium PMID:40205732
- MRPL40: null, systematic mutation set, lignocellulosic wheat straw hydrolysate (WSH) PMID:25287021
- RPS10B: null, systematic mutation set, sulfur limitation, gene critical for growth in sulfur-limited medium PMID:40205732
- YOL037C: null, systematic mutation set, sulfur limitation, gene critical for growth in sulfur-limited medium PMID:40205732
- ACS1: null, classical genetics, glucose carbon source PMID:22876324; null, systematic mutation set, sulfur limitation, gene critical for growth in sulfur-limited medium PMID:40205732
- NIC96: overexpression, systematic mutation set PMID:16455487; unspecified, classical genetics, severe growth retardation PMID:18206968; unspecified, classical genetics, significant growth defect at all temperatures PMID:18206968
- BUD20 (Bud20p): null, classical genetics, permissive temperature (23°C), slow growth at all temperatures PMID:23045392
- ODC2: null, systematic mutation set, nitrogen limitation, gene critical for growth in nitrogen-limited medium PMID:40205732
- SNZ2: null, systematic mutation set, nitrogen limitation, gene critical for growth in nitrogen-limited medium PMID:40205732
- LOT6: null, systematic mutation set, nitrogen limitation, gene critical for growth in nitrogen-limited medium PMID:40205732; null, systematic mutation set, sulfur limitation, gene critical for growth in sulfur-limited medium PMID:40205732
- TDA11: null, systematic mutation set, nitrogen limitation, gene critical for growth in nitrogen-limited medium PMID:40205732; null, systematic mutation set, sulfur limitation, gene critical for growth in sulfur-limited medium PMID:40205732
- LYS21 (homocitrate synthase LYS21): null, systematic mutation set, nitrogen limitation, gene critical for growth in nitrogen-limited medium PMID:40205732; null, systematic mutation set, sulfur limitation, gene critical for growth in sulfur-limited medium PMID:40205732
- QCR7: null, systematic mutation set, nitrogen limitation, gene critical for growth in nitrogen-limited medium PMID:40205732
- PSY2: null, systematic mutation set, nitrogen limitation, gene critical for growth in nitrogen-limited medium PMID:40205732; null, systematic mutation set, sulfur limitation, gene critical for growth in sulfur-limited medium PMID:40205732
- NUP188: null, systematic mutation set, sulfur limitation, gene critical for growth in sulfur-limited medium PMID:40205732
- YHR112C: null, systematic mutation set, sulfur limitation, gene critical for growth in sulfur-limited medium PMID:40205732
- CDC123: reduction of function, classical genetics PMID:15319434
- GDS1: overexpression, systematic mutation set PMID:16455487; null, systematic mutation set, nitrogen limitation, gene critical for growth in nitrogen-limited medium PMID:40205732; null, systematic mutation set, sulfur limitation, gene critical for growth in sulfur-limited medium PMID:40205732
- SHE1: overexpression, systematic mutation set PMID:16455487
- PAM16: repressible, classical genetics PMID:15218029
- YDR249C (uncharacterized protein): overexpression, systematic mutation set PMID:16455487
- SNX3: null, systematic mutation set, sulfur limitation, gene critical for growth in sulfur-limited medium PMID:40205732
- NBP35 (Fe-S cluster-binding ATPase): conditional, classical genetics, permissive temperature (30°C) PMID:15660135
- SBP1: overexpression, classical genetics, strong growth defect when overexpressed PMID:31495062; overexpression, classical genetics, minor growth defect compared to overexpression of the wt gene PMID:31495062; overexpression, classical genetics, very minor growth defect compared to overexpression of the wt gene, indicating the importance of the PMID:31495062
- GON7: null, systematic mutation set, sulfur limitation, gene critical for growth in sulfur-limited medium PMID:40205732
- PPZ1: overexpression, systematic mutation set PMID:16455487; null, classical genetics, impaired vegetative growth PMID:38012152; overexpression, classical genetics, impaired vegetative growth when overexpressed PMID:38012152; 3 more
- STP2: overexpression, systematic mutation set PMID:16455487; null, systematic mutation set, sulfur limitation, gene critical for growth in sulfur-limited medium PMID:40205732
- PAN3: null, classical genetics PMID:9742129
- GAL80: overexpression, systematic mutation set PMID:16455487; null, systematic mutation set, nitrogen limitation, gene critical for growth in nitrogen-limited medium PMID:40205732
- YIL100W: null, systematic mutation set, nitrogen limitation, gene critical for growth in nitrogen-limited medium PMID:40205732; null, systematic mutation set, sulfur limitation, gene critical for growth in sulfur-limited medium PMID:40205732
- SPT21: null, systematic mutation set, sulfur limitation, gene critical for growth in sulfur-limited medium PMID:40205732
- IRC18: null, systematic mutation set, sulfur limitation, gene critical for growth in sulfur-limited medium PMID:40205732
- DNA2: reduction of function, classical genetics, severe growth defect PMID:32638513
- YDL114W: null, systematic mutation set, sulfur limitation, gene critical for growth in sulfur-limited medium PMID:40205732
- TOM5: null, classical genetics PMID:15701639; overexpression, systematic mutation set PMID:16455487
- RPL18B: null, systematic mutation set, nitrogen limitation, gene critical for growth in nitrogen-limited medium PMID:40205732; null, systematic mutation set, sulfur limitation, gene critical for growth in sulfur-limited medium PMID:40205732
- GMC1: null, systematic mutation set, nitrogen limitation, gene critical for growth in nitrogen-limited medium PMID:40205732; null, systematic mutation set, sulfur limitation, gene critical for growth in sulfur-limited medium PMID:40205732
- MRPS35: null, systematic mutation set, lignocellulosic wheat straw hydrolysate (WSH) PMID:25287021
- PRP46: overexpression, systematic mutation set PMID:16455487
- SPH1: null, systematic mutation set, sulfur limitation, gene critical for growth in sulfur-limited medium PMID:40205732
- PAL2: null, systematic mutation set, sulfur limitation, gene critical for growth in sulfur-limited medium PMID:40205732
- YNR066C: null, systematic mutation set, nitrogen limitation, gene critical for growth in nitrogen-limited medium PMID:40205732
- IST1: null, systematic mutation set, nitrogen limitation, gene critical for growth in nitrogen-limited medium PMID:40205732; null, systematic mutation set, sulfur limitation, gene critical for growth in sulfur-limited medium PMID:40205732
- YJR020W: null, systematic mutation set, sulfur limitation, gene critical for growth in sulfur-limited medium PMID:40205732
- ADH1: null, classical genetics PMID:33713103
- OST6: null, systematic mutation set, nitrogen limitation, gene critical for growth in nitrogen-limited medium PMID:40205732; null, systematic mutation set, sulfur limitation, gene critical for growth in sulfur-limited medium PMID:40205732
- GLN3: overexpression, classical genetics, [PIN+]-independent, sublethal inhibition of growth PMID:27293098
- CRS5: null, systematic mutation set, nitrogen limitation, gene critical for growth in nitrogen-limited medium PMID:40205732
- SOA1: overexpression, systematic mutation set PMID:16455487
- TRP5: null, systematic mutation set, nitrogen limitation, gene critical for growth in nitrogen-limited medium PMID:40205732
- TSR4: conditional, classical genetics, permissive temperature (30°C), slow growth defect, suppressed by excess RPS2 PMID:31182640; conditional, classical genetics, semi-permissive (30°C) PMID:31062022
- ZRG17: null, systematic mutation set, nitrogen limitation, gene critical for growth in nitrogen-limited medium PMID:40205732
- MSD1: null, systematic mutation set, lignocellulosic wheat straw hydrolysate (WSH) PMID:25287021; null, systematic mutation set, nitrogen limitation, gene critical for growth in nitrogen-limited medium PMID:40205732
- CRN1: null, systematic mutation set, sulfur limitation, gene critical for growth in sulfur-limited medium PMID:40205732
- IRS4: null, classical genetics PMID:10375630; null, systematic mutation set, lignocellulosic wheat straw hydrolysate (WSH) PMID:25287021
- YMR262W: null, systematic mutation set, nitrogen limitation, gene critical for growth in nitrogen-limited medium PMID:40205732; null, systematic mutation set, sulfur limitation, gene critical for growth in sulfur-limited medium PMID:40205732
- BNI4 (Bni4p): null, systematic mutation set, nitrogen limitation, gene critical for growth in nitrogen-limited medium PMID:40205732; null, systematic mutation set, sulfur limitation, gene critical for growth in sulfur-limited medium PMID:40205732
- RPN11: reduction of function, classical genetics PMID:11157770; conditional, classical genetics, permissive temperature (25°C), extremely slow growth PMID:12370088; null, classical genetics, permissive temperature (25°C), slow growth PMID:12370088
- IPT1 (inositolphosphotransferase): null, systematic mutation set, lignocellulosic wheat straw hydrolysate (WSH) PMID:25287021
- EXO70: reduction of function, classical genetics, reduced temperature (25°C), slow growth at temperatures at or below 25 deg C PMID:17339375; reduction of function, classical genetics, reduced temperature (25°C), slow growth at temperatures at or below 25 deg C PMID:17717527
- VHR1: null, systematic mutation set, nitrogen limitation, gene critical for growth in nitrogen-limited medium PMID:40205732
- ERG9: overexpression, systematic mutation set PMID:16455487
- LAS17: overexpression, systematic mutation set PMID:16455487
- RPL20B: null, systematic mutation set, lignocellulosic wheat straw hydrolysate (WSH) PMID:25287021
- UPS1: null, classical genetics, glucose containing medium (YPD) PMID:19221197; null, classical genetics PMID:23042293; null, classical genetics, synthetic complete glucose (SCD), reduced unfolded protein response (UPR) activity leads to impaired glycolytic growth that can be rev PMID:33497623; 1 more
- RTT106: null, large-scale survey, slow growth at 16, 28 and 36 deg C PMID:10407277; null, systematic mutation set, nitrogen limitation, gene critical for growth in nitrogen-limited medium PMID:40205732
- YOP1: null, systematic mutation set, sulfur limitation, gene critical for growth in sulfur-limited medium PMID:40205732
- HIM1: null, systematic mutation set, nitrogen limitation, gene critical for growth in nitrogen-limited medium PMID:40205732
- LUG1: overexpression, systematic mutation set PMID:16455487; null, systematic mutation set, nitrogen limitation, gene critical for growth in nitrogen-limited medium PMID:40205732; null, systematic mutation set, sulfur limitation, gene critical for growth in sulfur-limited medium PMID:40205732
- DBP8: dominant negative, classical genetics PMID:16449634
- CPS1: overexpression, systematic mutation set PMID:16455487
- RPS26B: overexpression, systematic mutation set PMID:16455487
- IOC2: null, systematic mutation set, nitrogen limitation, gene critical for growth in nitrogen-limited medium PMID:40205732
- TPH3: null, systematic mutation set, nitrogen limitation, gene critical for growth in nitrogen-limited medium PMID:40205732
- ERG11 (sterol 14-demethylase): repressible, classical genetics PMID:26956608
- GCR1: null, classical genetics, with glucose, galactose, raffinose, or pyruvate carbon sourc PMID:17124610
- AHA1: null, classical genetics, chronologically aged, reduction in growth during prolonged periods (days 6 and 8) of aging PMID:39739753; overexpression, classical genetics, overexpression results in a significant growth reduction at 30°C PMID:39739753
- SGF29: null, systematic mutation set, nitrogen limitation, gene critical for growth in nitrogen-limited medium PMID:40205732
- RIC1: null, systematic mutation set, lignocellulosic wheat straw hydrolysate (WSH) PMID:25287021
- RPO31: conditional, classical genetics, elevated temperature (34°C) PMID:11454743; reduction of function, classical genetics PMID:33148458
- NAB6: overexpression, systematic mutation set PMID:16455487; null, systematic mutation set, nitrogen limitation, gene critical for growth in nitrogen-limited medium PMID:40205732; null, systematic mutation set, sulfur limitation, gene critical for growth in sulfur-limited medium PMID:40205732
- YJR087W: null, systematic mutation set, nitrogen limitation, gene critical for growth in nitrogen-limited medium PMID:40205732; null, systematic mutation set, sulfur limitation, gene critical for growth in sulfur-limited medium PMID:40205732
- MTM1: null, classical genetics PMID:28404662
- PKP2: null, systematic mutation set, nitrogen limitation, gene critical for growth in nitrogen-limited medium PMID:40205732
- RTF1 (RNA polymerase-associated protein): null, systematic mutation set, lignocellulosic wheat straw hydrolysate (WSH) PMID:25287021
- JEN1 (monocarboxylate/H+ symporter): overexpression, systematic mutation set PMID:16455487; null, systematic mutation set, nitrogen limitation, gene critical for growth in nitrogen-limited medium PMID:40205732; null, systematic mutation set, sulfur limitation, gene critical for growth in sulfur-limited medium PMID:40205732
- YET3 (Yet3p): null, classical genetics
- NDI1: null, systematic mutation set, nitrogen limitation, gene critical for growth in nitrogen-limited medium PMID:40205732
- RPA43: reduction of function, systematic mutation set, grape juice (50%) PMID:34663920
- RIO1: overexpression, classical genetics PMID:24948609
- YNL190W: null, systematic mutation set, nitrogen limitation, gene critical for growth in nitrogen-limited medium PMID:40205732; null, systematic mutation set, sulfur limitation, gene critical for growth in sulfur-limited medium PMID:40205732
- YPR170C: null, systematic mutation set, sulfur limitation, gene critical for growth in sulfur-limited medium PMID:40205732
- YPK1: overexpression, systematic mutation set PMID:16455487
- ORC4: unspecified, classical genetics PMID:33397927
- MRPL22: null, systematic mutation set, sulfur limitation, gene critical for growth in sulfur-limited medium PMID:40205732
- YNL179C: null, systematic mutation set, nitrogen limitation, gene critical for growth in nitrogen-limited medium PMID:40205732; null, systematic mutation set, sulfur limitation, gene critical for growth in sulfur-limited medium PMID:40205732
- HRT3: null, systematic mutation set, nitrogen limitation, gene critical for growth in nitrogen-limited medium PMID:40205732; null, systematic mutation set, sulfur limitation, gene critical for growth in sulfur-limited medium PMID:40205732
- ARE2: overexpression, systematic mutation set PMID:16455487
- YGL118C: null, systematic mutation set, sulfur limitation, gene critical for growth in sulfur-limited medium PMID:40205732
- DOA1: null, systematic mutation set, lignocellulosic wheat straw hydrolysate (WSH) PMID:25287021; null, systematic mutation set, nitrogen limitation, gene critical for growth in nitrogen-limited medium PMID:40205732
- RPL14B: null, systematic mutation set, nitrogen limitation, gene critical for growth in nitrogen-limited medium PMID:40205732
- MIR1: overexpression, systematic mutation set PMID:16455487
- SPO23: overexpression, systematic mutation set PMID:16455487
- VPS75: null, classical genetics, media minus inositol PMID:19172749; null, systematic mutation set, nitrogen limitation, gene critical for growth in nitrogen-limited medium PMID:40205732
- GCN4 (amino acid starvation-responsive transcription factor GCN4): overexpression, systematic mutation set PMID:16455487; null, classical genetics, SD medium (nitrogen base, ammonium sulfate, glucose) PMID:20625780; null, systematic mutation set, lignocellulosic wheat straw hydrolysate (WSH) PMID:25287021
- THO2: null, classical genetics PMID:17960421; null, systematic mutation set, nitrogen limitation, gene critical for growth in nitrogen-limited medium PMID:40205732; null, systematic mutation set, sulfur limitation, gene critical for growth in sulfur-limited medium PMID:40205732
- RLP24: dominant negative, classical genetics PMID:31909713
- HOT13: null, systematic mutation set, nitrogen limitation, gene critical for growth in nitrogen-limited medium PMID:40205732; null, systematic mutation set, sulfur limitation, gene critical for growth in sulfur-limited medium PMID:40205732
- AVT5: null, systematic mutation set, sulfur limitation, gene critical for growth in sulfur-limited medium PMID:40205732
- BEM4: null, systematic mutation set, lignocellulosic wheat straw hydrolysate (WSH) PMID:25287021
- SLX4: overexpression, systematic mutation set PMID:16455487
- GEP7: null, systematic mutation set, sulfur limitation, gene critical for growth in sulfur-limited medium PMID:40205732
- TRE1: overexpression, systematic mutation set PMID:16455487
- CDC14: repressible, classical genetics PMID:21190544; conditional, classical genetics, permissive temperature (30°C) PMID:26090959
- FUB1: overexpression, classical genetics PMID:22362029
- NCR1 (sphingolipid transporter): null, classical genetics, SC-glucose PMID:28988886
- ART5: overexpression, systematic mutation set, class 3 gene, negatively impacts growth for strains with 16 chromosomes but not those containing two PMID:39043187; null, systematic mutation set, nitrogen limitation, gene critical for growth in nitrogen-limited medium PMID:40205732
- PIN3: null, systematic mutation set, sulfur limitation, gene critical for growth in sulfur-limited medium PMID:40205732
- XBP1: overexpression, classical genetics, YEP raffinose galactose PMID:9343412; overexpression, systematic mutation set PMID:16455487
- RAD9: null, systematic mutation set, nitrogen limitation, gene critical for growth in nitrogen-limited medium PMID:40205732
- SMC5: reduction of function, classical genetics, strong growth defect PMID:37012407
- SUB2: overexpression, systematic mutation set PMID:16455487; null, classical genetics PMID:17960421
- CMI7: null, systematic mutation set, sulfur limitation, gene critical for growth in sulfur-limited medium PMID:40205732
- DPH2: null, systematic mutation set, sulfur limitation, gene critical for growth in sulfur-limited medium PMID:40205732
- SPS18: overexpression, systematic mutation set PMID:16455487; null, systematic mutation set, nitrogen limitation, gene critical for growth in nitrogen-limited medium PMID:40205732; null, systematic mutation set, sulfur limitation, gene critical for growth in sulfur-limited medium PMID:40205732
- HEH2: overexpression, systematic mutation set PMID:16455487
- ITR1: overexpression, systematic mutation set PMID:16455487
- POL4: null, systematic mutation set, sulfur limitation, gene critical for growth in sulfur-limited medium PMID:40205732
- GPI2: conditional, classical genetics, permissive temperature (30°C) PMID:7502585
- EFT2: overexpression, systematic mutation set PMID:16455487; conditional, classical genetics, permissive temperature (30°C), in eft1 eft2 knockout to study allelic effects PMID:16950777
- AAT1: null, systematic mutation set, nitrogen limitation, gene critical for growth in nitrogen-limited medium PMID:40205732; null, systematic mutation set, sulfur limitation, gene critical for growth in sulfur-limited medium PMID:40205732
- SWD3: null, systematic mutation set, nitrogen limitation, gene critical for growth in nitrogen-limited medium PMID:40205732
- HIS5: null, systematic mutation set, lignocellulosic wheat straw hydrolysate (WSH) PMID:25287021
- YOL050C: null, systematic mutation set, sulfur limitation, gene critical for growth in sulfur-limited medium PMID:40205732
- ZPR1: unspecified, classical genetics, mutant strain grows at least 20-fold slower than wildtype PMID:9852145
- REX4: overexpression, systematic mutation set PMID:16455487
- YRA1: reduction of function, classical genetics PMID:15584090
- DFP3: null, systematic mutation set, nitrogen limitation, gene critical for growth in nitrogen-limited medium PMID:40205732; null, systematic mutation set, sulfur limitation, gene critical for growth in sulfur-limited medium PMID:40205732
- YOL024W: null, systematic mutation set, nitrogen limitation, gene critical for growth in nitrogen-limited medium PMID:40205732; null, systematic mutation set, sulfur limitation, gene critical for growth in sulfur-limited medium PMID:40205732
- RTS1: null, systematic mutation set, nitrogen limitation, gene critical for growth in nitrogen-limited medium PMID:40205732
- SUT053: null, classical genetics, YPD PMID:33493158
- SER1: null, systematic mutation set, lignocellulosic wheat straw hydrolysate (WSH) PMID:25287021; null, classical genetics, SD medium, defect rescued by the addition of 1 mM serine or 5 mM glycine PMID:26821380
- COQ1: overexpression, systematic mutation set PMID:16455487
- KCS1: null, systematic mutation set, nitrogen limitation, gene critical for growth in nitrogen-limited medium PMID:40205732
- SAC6: conditional, classical genetics PMID:2656402
- VRP1: null, systematic mutation set, lignocellulosic wheat straw hydrolysate (WSH) PMID:25287021; null, systematic mutation set, nitrogen limitation, gene critical for growth in nitrogen-limited medium PMID:40205732
- RTC5: overexpression, classical genetics, YPAD, pH7.5 with 10 mM, mild growth impairment on neutral media containing high concentrations of zinc; defect further prono PMID:38589611; null, systematic mutation set, sulfur limitation, gene critical for growth in sulfur-limited medium PMID:40205732
- PEX6 (AAA family ATPase peroxin 6): null, systematic mutation set, lignocellulosic wheat straw hydrolysate (WSH) PMID:25287021
- CCC2: null, homozygous diploid, systematic mutation set, low iron level in media PMID:14594803; null, homozygous diploid, copper/iron-limited medium PMID:18752978
- YBR196C-B: null, systematic mutation set, nitrogen limitation, gene critical for growth in nitrogen-limited medium PMID:40205732; null, systematic mutation set, sulfur limitation, gene critical for growth in sulfur-limited medium PMID:40205732
- NAB2: overexpression, systematic mutation set PMID:16455487
- UTP18: overexpression, systematic mutation set PMID:16455487
- YMR103C: null, systematic mutation set, nitrogen limitation, gene critical for growth in nitrogen-limited medium PMID:40205732
- STH1: conditional, classical genetics PMID:20110349
- YPL257W: null, systematic mutation set, nitrogen limitation, gene critical for growth in nitrogen-limited medium PMID:40205732
- MEP3: null, systematic mutation set, nitrogen limitation, gene critical for growth in nitrogen-limited medium PMID:40205732; null, systematic mutation set, sulfur limitation, gene critical for growth in sulfur-limited medium PMID:40205732
- SEC4 (Rab family GTPase SEC4): overexpression, systematic mutation set PMID:16455487
- RPS31: null, classical genetics PMID:32408794
- SAC7: overexpression, classical genetics, elevated temperature (39°C), severed growth inhibition; osmotic stabilization (1M sorbitol) does not suppress the defect PMID:11713681
- SDS24: null, systematic mutation set, nitrogen limitation, gene critical for growth in nitrogen-limited medium PMID:40205732; null, systematic mutation set, sulfur limitation, gene critical for growth in sulfur-limited medium PMID:40205732
- APN2 (DNA-(apurinic or apyrimidinic site) lyase APN2): null, systematic mutation set, nitrogen limitation, gene critical for growth in nitrogen-limited medium PMID:40205732
- NPR1: null, systematic mutation set, nitrogen limitation, gene critical for growth in nitrogen-limited medium PMID:40205732; null, systematic mutation set, sulfur limitation, gene critical for growth in sulfur-limited medium PMID:40205732
- PEF1: overexpression, classical genetics PMID:22792405
- DSK2: overexpression, systematic mutation set PMID:16455487
- TRS65: overexpression, systematic mutation set PMID:16455487; null, systematic mutation set, lignocellulosic wheat straw hydrolysate (WSH) PMID:25287021
- CAT8: overexpression, systematic mutation set PMID:16455487; null, systematic mutation set, sulfur limitation, gene critical for growth in sulfur-limited medium PMID:40205732
- GRH1: overexpression, systematic mutation set, class 3 gene, negatively impacts growth for strains with 16 chromosomes but not those containing two PMID:39043187
- VPS52: null, systematic mutation set, lignocellulosic wheat straw hydrolysate (WSH) PMID:25287021
- SSN2: overexpression, systematic mutation set PMID:16455487; overexpression, systematic mutation set, class 3 gene, negatively impacts growth for strains with 16 chromosomes but not those containing two PMID:39043187
- SDH9: null, systematic mutation set, sulfur limitation, gene critical for growth in sulfur-limited medium PMID:40205732
- YOR331C: overexpression, systematic mutation set PMID:16455487
- OYE2: null, systematic mutation set, sulfur limitation, gene critical for growth in sulfur-limited medium PMID:40205732
- UBC9: repressible, classical genetics, permissive temperature (30°C), modest growth defect on plates PMID:36720466
- YOR097C: null, systematic mutation set, nitrogen limitation, gene critical for growth in nitrogen-limited medium PMID:40205732
- GRR1: null, systematic mutation set, sulfur limitation, gene critical for growth in sulfur-limited medium PMID:40205732
- NVJ1: overexpression, systematic mutation set PMID:16455487
- MSO1: null, systematic mutation set, nitrogen limitation, gene critical for growth in nitrogen-limited medium PMID:40205732; null, systematic mutation set, sulfur limitation, gene critical for growth in sulfur-limited medium PMID:40205732

Phenotype: vegetative growth: decreased
Growth under standard culture conditions (liquid or solid media).
Child terms with annotated genes: vegetative growth: decreased (glucose) (1); vegetative growth: decreased (5-hydroxymethylfurfural | acetic acid | furfural) (214); vegetative growth: decreased (phenylalanine) (1); vegetative growth: decreased (D-glucose) (1); vegetative growth: decreased (paraquat) (1); vegetative growth: decreased (iron(2+) sulfate) (1); vegetative growth: decreased (tyrosine) (1); vegetative growth: decreased (sirolimus) (2); vegetative growth: decreased (sodium chloride) (2); vegetative growth: decreased (D-serine) (1); vegetative growth: decreased (lithium chloride) (1); vegetative growth: decreased (6-azauracil) (1); vegetative growth: decreased (cadmium(2+)) (1); vegetative growth: decreased (thiamine(1+)) (1); vegetative growth: decreased (zinc dichloride) (2); vegetative growth: decreased (oleate) (1)
